Gene set: motor delay
Species: Homo sapiens
Database: Harmonizome dataset HPO Gene-Disease Associations
Description: A type of Developmental delay characterized by a delay in acquiring motor skills. (Human Phenotype Ontology, HP_0001270)
Link: http://compbio.charite.de/hpoweb/showterm?id=HP:0001270
Set type: phenotype
Association: gene-phenotype associations by mapping disease genes to disease phenotypes
Measurement: association by data aggregation

Genes (190):
ABCC8, ACADSB, ACTA1, ADAMTS2, ADCY5, AGK, AHCY, AHI1, ALDH5A1, ALS2, AP3B1, ASAH1, ASPM, ATL1, ATP2B3, ATP6AP2, ATP6V0A2, AUH, B3GAT3, BICD2, BIN1, BMP1, BSND, CANT1, CDC6,
CDKL5, CFL2, CHKB, CHRNA1, CHRNB1, CHRND, CHRNE, CHST14, CHST3, CIB2, CLCNKA, CLCNKB, CNTNAP2, COA5, COL1A1, COL1A2, COL2A1, COL6A1, COL6A2, COL6A3, COQ2, COX10, COX14, COX20, COX6B1,
CTDP1, CYP27B1, CYP2U1, DARS1, DARS2, DCX, DLAT, DNM2, DPAGT1, DPYD, DSE, DYNC1H1, EGR2, EPG5, FASTKD2, FBN2, FGD4, FGF3, FGFR3, FIG4, FKBP14, FKRP, FKTN, FLNA, FOXG1,
FTSJ1, GALE, GBA1, GCK, GDAP1, GFM1, GFPT1, GJB1, GJC2, HARS1, HEPACAM, HGSNAT, HOXA1, HPRT1, HSD17B10, HSD17B4, HYCC1, IGF1, IGF1R, INS, ITGA7, ITPR1, KCNC3, KCNJ11, KCNQ2,
KLHL41, LAMA1, LAMA2, LARGE1, LIAS, LMNA, MAOA, MBD5, MECP2, MED12, MEF2C, MEGF10, MLC1, MPZ, MTMR2, MUSK, MYO7A, NAA10, NDN, NEB, NEFL, NFIX, NKX2-1, NPHP1, NT5C2,
PAK3, PCBD1, PCDH15, PET100, PHKA2, PHKG2, PLEC, PLOD1, PMP22, PNKP, PNP, POMGNT1, POMT1, POMT2, PRKRA, PRPS1, PRX, PTCH1, PTCH2, PTEN, PTPRQ, RAPSN, RBM8A, RUBCN, RYR1,
SCN11A, SCN1A, SELENON, SH3TC2, SHANK3, SLC12A6, SLC6A3, SLC6A8, SMARCAL1, SNRPN, SP7, SPART, SPEG, SPG21, SRD5A3, SUCLA2, SUFU, SYNGAP1, TACO1, TAFAZZIN, TCF4, TH, TK2, TMCO1, TNNT1,
TPM2, TPM3, TRMT10A, TRPV4, TSHR, TTN, TUBA1A, TUBB2B, TUBB4A, UBE3A, UBE3B, VDR, VPS13B, ZBTB24, ZEB2
